cysteine-type deubiquitinase activity
Homo sapiens, Gene Ontology annotations

An thiol-dependent isopeptidase activity that cleaves ubiquitin from a target protein to which it is conjugated.

Identifier: GO:0004843
Synonyms: thiol-dependent deubiquitinase; thiol-dependent ubiquitin-specific protease activity; thiol-dependent ubiquitinyl hydrolase activity
Parent terms: is a cysteine-type peptidase activity; is a deubiquitinase activity
Child terms with annotated genes: Met1-linked polyubiquitin deubiquitinase activity (1)
Aspect: molecular function
Evidence codes: EXP inferred from experiment; IBA biological aspect of ancestor; IDA direct assay; IEA electronic annotation; IKR key residues; IMP mutant phenotype; ISS sequence or structural similarity; NAS non-traceable author statement; TAS traceable author statement

Genes annotated directly (87):
- ATXN3 (ataxin 3): enables, EXP PMID:17696782; IDA (has input RHEB; part of negative regulation of TORC1 signaling; part of cellular response to amino acid starvation) PMID:33157014; TAS; IEA; 2 more
- ATXN3L (ataxin 3 like): enables, IDA PMID:21118805; EXP PMID:26079537; TAS; IEA; 1 more
- BAP1 (BRCA1 associated deubiquitinase 1): enables, IDA PMID:18757409; IDA PMID:19188440; IDA PMID:19815555; IDA PMID:20436459; 6 more
- CYLD (CYLD lysine 63 deubiquitinase): enables, IDA PMID:18313383; IDA PMID:18636086; IDA PMID:27458237; IDA PMID:27591049; 5 more
- DESI2 (desumoylating isopeptidase 2): enables, IDA PMID:28483520; IEA
- JOSD1 (Josephin domain containing 1): enables, TAS; IEA; IBA
- JOSD2 (Josephin domain containing 2): enables, IDA PMID:21118805; TAS; IEA; IBA
- MINDY1 (MINDY lysine 48 deubiquitinase 1): enables, EXP PMID:27292798; IEA
- MINDY2 (MINDY lysine 48 deubiquitinase 2): enables, EXP PMID:27292798; IEA
- MINDY3 (MINDY lysine 48 deubiquitinase 3): enables, IDA PMID:27292798; IEA
- MINDY4 (MINDY lysine 48 deubiquitinase 4): enables, IEA; ISS
- OTUB1 (OTU deubiquitinase, ubiquitin aldehyde binding 1): enables, IDA PMID:18954305; IDA PMID:19211026; IDA PMID:23827681; IEA; 1 more
- OTUB2 (OTU deubiquitinase, ubiquitin aldehyde binding 2): enables, IMP PMID:15258613; IDA PMID:18954305; IDA PMID:23827681; IEA; 1 more
- OTUD1 (OTU deubiquitinase 1): enables, IDA PMID:23827681; IDA (has input RPS10) PMID:36445135; IEA; IBA
- OTUD3 (OTU deubiquitinase 3): enables, IDA PMID:23827681; IDA PMID:26280536; IMP PMID:26280536; IDA (has input RPS10; has input RPS20) PMID:32011234; 4 more
- OTUD4 (OTU deubiquitinase 4): enables, IDA PMID:23827681; EXP PMID:25944111; EXP PMID:29395066; IEA; 1 more
- OTUD5 (OTU deubiquitinase 5): enables, IDA PMID:22245969; IDA PMID:23827681; IDA (has input BTRC; part of protein stabilization; part of positive regulation of TORC1 signaling; part of positive regulation of TORC2 signaling) PMID:33110214; IEA; 1 more
- OTUD6A (OTU deubiquitinase 6A): enables, IDA PMID:23827681; IEA; IBA
- OTUD6B (OTU deubiquitinase 6B): enables, IDA PMID:21267069; IEA; IBA
- OTUD7A (OTU deubiquitinase 7A): enables, IDA PMID:23827681; TAS; IEA; IBA
- OTUD7B (OTU deubiquitinase 7B): enables, EXP PMID:12682062; EXP PMID:14748687; EXP PMID:22179831; IDA PMID:23827681; 6 more
- OTULIN (OTU deubiquitinase with linear linkage specificity): enables, IDA PMID:23746843; IDA PMID:23806334; IDA PMID:23827681; IDA PMID:24726323; 13 more
- PSMD14 (proteasome 26S subunit, non-ATPase 14): enables, EXP PMID:22909820; EXP PMID:32210007; IEA
- TANK (TRAF family member associated NFKB activator): contributes to, IMP PMID:25861989
- TNFAIP3 (TNF alpha induced protein 3): enables, EXP PMID:14748687; IDA PMID:15258597; IMP PMID:15258597; EXP PMID:17961127; 6 more
- UCHL1 (ubiquitin C-terminal hydrolase L1): enables, EXP PMID:12408865; EXP PMID:12705903; EXP PMID:16475834; EXP PMID:20439756; 9 more
- UCHL3 (ubiquitin C-terminal hydrolase L3): enables, EXP PMID:15157086; EXP PMID:15531586; IDA PMID:19047059; EXP PMID:20380862; 8 more
- UCHL5 (ubiquitin C-terminal hydrolase L5): enables, IDA PMID:18922472; IMP (has input SMO; part of positive regulation of smoothened signaling pathway) PMID:28992318; IEA; IBA
- UFD1 (ubiquitin recognition factor in ER associated degradation 1): enables, TAS PMID:9063746
- USP1 (ubiquitin specific peptidase 1): enables, EXP PMID:15694335; EXP PMID:16531995; IDA PMID:18082604; IMP PMID:20129063; 4 more
- USP10 (ubiquitin specific peptidase 10): enables, IMP PMID:19398555; IDA PMID:20096447; IDA PMID:21962518; IMP PMID:25861989; 7 more
- USP11 (ubiquitin specific peptidase 11): enables, EXP PMID:12084015; IDA PMID:15314155; EXP PMID:24724799; EXP PMID:28992046; 4 more
- USP12 (ubiquitin specific peptidase 12): enables, IDA PMID:19075014; EXP PMID:22778262; EXP PMID:36361894; TAS PMID:9615226; 2 more
- USP13 (ubiquitin specific peptidase 13): enables, IDA PMID:21811243; IDA PMID:21962518; IDA PMID:22216260; EXP PMID:23940278; 7 more
- USP14 (ubiquitin specific peptidase 14): enables, IDA PMID:19106094; IDA PMID:23958854; IEA; IBA
- USP15 (ubiquitin specific peptidase 15): enables, TAS PMID:10444327; IDA PMID:16005295; IDA PMID:21947082; IDA PMID:22344298; 6 more
- USP16 (ubiquitin specific peptidase 16): enables, TAS PMID:10077596; IDA PMID:17914355; IDA (has input RPS27A; part of positive regulation of ribosome biogenesis) PMID:32129764; TAS; 2 more
- USP17L2 (ubiquitin specific peptidase 17 like family member 2): enables, EXP PMID:14699124; IMP PMID:19188362; IDA PMID:20228808; IMP PMID:20228808; 5 more
- USP17L24 (ubiquitin specific peptidase 17 like family member 24): enables, IMP PMID:10936051; IMP PMID:17109758; IEA; IBA
- USP17L6P (ubiquitin specific peptidase 17 like family member 6, pseudogene): enables, IDA PMID:17109758; IEA; IBA
- USP18 (ubiquitin specific peptidase 18): enables, TAS PMID:10777664; EXP PMID:27801882; IDA (part of protein deubiquitination; part of negative regulation of ferroptosis; occurs in cytoplasm; has input SLC7A11; directly positively regulates cystine:glutamate antiporter activity) PMID:30404837; TAS; 2 more
- USP19 (ubiquitin specific peptidase 19): enables, IDA PMID:19465887; IMP PMID:24356957; EXP PMID:31127032; EXP PMID:33978709; 3 more
- USP2 (ubiquitin specific peptidase 2): enables, IDA PMID:17290220; IMP PMID:19917254; TAS; IEA; 1 more
- USP20 (ubiquitin specific peptidase 20): enables, IDA PMID:19424180; IDA (part of negative regulation of canonical NF-kappaB signal transduction; occurs in cytoplasm; has input ARRB2; directly positively regulates molecular adaptor activity) PMID:26839314; IDA (part of negative regulation of canonical NF-kappaB signal transduction; occurs in cytoplasm; has input TRAF6; directly negatively regulates ubiquitin protein ligase activity) PMID:26839314; EXP PMID:27801882; 6 more
- USP21 (ubiquitin specific peptidase 21): enables, IDA PMID:10799498; IMP PMID:26100909; IDA (has input RPS10; has input RPS20) PMID:32011234; TAS; 3 more
- USP22 (ubiquitin specific peptidase 22): contributes to, IMP PMID:18206973 | enables, IDA PMID:16378762; EXP PMID:22542455; EXP PMID:31399419; IDA (part of positive regulation of type I interferon production; occurs in cytoplasm; has input KPNA2; directly positively regulates nuclear import signal receptor activity) PMID:32130408; 3 more
- USP24 (ubiquitin specific peptidase 24): enables, TAS; IEA; IBA
- USP25 (ubiquitin specific peptidase 25): enables, TAS PMID:10644437; IMP PMID:18538659; EXP PMID:23042150; EXP PMID:37339955; 3 more
- USP26 (ubiquitin specific peptidase 26): enables, EXP PMID:28839133; IEA; IBA
- USP27X (ubiquitin specific peptidase 27 X-linked): enables, EXP PMID:31534008; EXP PMID:32027733; IEA; ISS; 1 more
- USP28 (ubiquitin specific peptidase 28): enables, IDA PMID:16901786; IMP PMID:16901786; IDA PMID:17558397; IMP PMID:17558397; 3 more
- USP29 (ubiquitin specific peptidase 29): enables, TAS PMID:10958632; IEA; ISS; IBA
- USP3 (ubiquitin specific peptidase 3): enables, TAS PMID:10480896; IMP PMID:17980597; EXP PMID:24196443; EXP PMID:24366338; 4 more
- USP30 (ubiquitin specific peptidase 30): enables, IDA PMID:14715245; IDA PMID:24896179; IDA PMID:25621951; TAS; 2 more
- USP31 (ubiquitin specific peptidase 31): enables, IDA PMID:16214042; EXP PMID:34184746; IEA; IBA
- USP32 (ubiquitin specific peptidase 32): enables, IDA PMID:20549504; IDA (has input RAB7A) PMID:36476874; IDA (has input LAMTOR1; part of positive regulation of TORC1 signaling) PMID:36476874; IEA; 1 more
- USP33 (ubiquitin specific peptidase 33): enables, TAS PMID:11739384; IDA PMID:23486064; IMP (has input RALB) PMID:24056301; TAS; 2 more
- USP34 (ubiquitin specific peptidase 34): enables, IDA PMID:14715245; IDA PMID:21383061; TAS; IEA; 1 more
- USP35 (ubiquitin specific peptidase 35): enables, IDA PMID:14715245; EXP PMID:26348204; EXP PMID:34438346; EXP PMID:37004621; 2 more
- USP36 (ubiquitin specific peptidase 36): enables, IDA PMID:14715245; EXP PMID:35989368; IEA; IBA
- USP37 (ubiquitin specific peptidase 37): enables, IDA PMID:14715245; IDA PMID:21596315; EXP PMID:26299517; EXP PMID:27296872; 5 more
- USP38 (ubiquitin specific peptidase 38): enables, IDA PMID:14715245; IDA (part of negative regulation of innate immune response; part of protein K33-linked deubiquitination; occurs in cytoplasm; has input TBK1) PMID:27692986; IDA (directly positively regulates DNA-binding transcription factor activity, RNA polymerase II-specific) PMID:27692986; EXP PMID:31874856; 3 more
- USP39 (ubiquitin specific peptidase 39): enables, EXP PMID:30771428; EXP PMID:36651806
- USP4 (ubiquitin specific peptidase 4): enables, IDA PMID:16316627; EXP PMID:16339847; IDA PMID:16472766; IDA PMID:18728397; 8 more
- USP40 (ubiquitin specific peptidase 40): enables, IDA (directly positively regulates cysteine-type endopeptidase activity) PMID:38307937; IEA; IBA
- USP42 (ubiquitin specific peptidase 42): enables, IDA PMID:14715245; TAS; IEA; IBA
- USP44 (ubiquitin specific peptidase 44): enables, IDA PMID:14715245; IDA PMID:17443180; IMP PMID:17443180; IDA PMID:20402667; 7 more
- USP45 (ubiquitin specific peptidase 45): enables, IDA PMID:14715245; IMP PMID:25538220; IMP PMID:30258100; TAS; 2 more
- USP46 (ubiquitin specific peptidase 46): enables, IDA PMID:14715245; IDA PMID:19075014; EXP PMID:26388029; IEA; 1 more
- USP47 (ubiquitin specific peptidase 47): enables, IDA PMID:21362556; IDA (has input TLE3; part of positive regulation of canonical Wnt signaling pathway) PMID:36749823; TAS; IEA; 1 more
- USP48 (ubiquitin specific peptidase 48): enables, EXP PMID:34445214; EXP PMID:35913642; EXP PMID:36607699; IEA; 1 more
- USP49 (ubiquitin specific peptidase 49): enables, IDA PMID:14715245; IDA PMID:23824326; IDA (part of protein deubiquitination; part of negative regulation of phosphatidylinositol 3-kinase/protein kinase B signal transduction; occurs in cytoplasm; has input FKBP5; directly positively regulates protein-macromolecule adaptor activity) PMID:28363942; EXP PMID:35598681; 3 more
- USP5 (ubiquitin specific peptidase 5): enables, IDA PMID:24424410; EXP PMID:26235645; EXP PMID:29567855; EXP PMID:39761299; 3 more
- USP50 (ubiquitin specific peptidase 50): enables, IDA PMID:28094437; IDA PMID:36876523; IEA; IBA
- USP51 (ubiquitin specific peptidase 51): enables, IDA PMID:14715245; EXP PMID:27083998; EXP PMID:29119051; EXP PMID:33022275; 3 more
- USP53 (ubiquitin specific peptidase 53): enables, EXP PMID:39587316
- USP54 (ubiquitin specific peptidase 54): enables, IDA PMID:36590171; EXP PMID:39587316; IEA
- USP6 (ubiquitin specific peptidase 6): enables, IDA PMID:16127172; IEA; IBA
- USP7 (ubiquitin specific peptidase 7): enables, IMP PMID:11923872; EXP PMID:12507430; EXP PMID:14506283; EXP PMID:15053880; 15 more
- USP8 (ubiquitin specific peptidase 8): enables, IDA PMID:16520378; IDA PMID:18388320; IDA PMID:18728397; IDA (has input SNCA; part of positive regulation of amyloid fibril formation; part of negative regulation of lysosomal protein catabolic process) PMID:27444016; 4 more
- USP9X (ubiquitin specific peptidase 9 X-linked): enables, EXP PMID:18254724; EXP PMID:19135894; EXP PMID:22371489; IDA (has input PEX5; part of protein import into peroxisome matrix, receptor recycling) PMID:22371489; 10 more
- USP9Y (ubiquitin specific peptidase 9 Y-linked): enables, IDA PMID:12895410; TAS PMID:9384609; IEA; IBA
- VCPIP1 (valosin containing protein interacting protein 1): enables, IDA PMID:23827681; IDA PMID:32649882; IEA; ISS; 1 more
- YOD1 (YOD1 deubiquitinase): enables, IDA PMID:19818707; IDA PMID:21376232; EXP PMID:23827681; IEA; 1 more
- ZC3H12A (zinc finger CCCH-type containing 12A): contributes to, IMP PMID:25861989
- ZRANB1 (zinc finger RANBP2-type containing 1): enables, IDA PMID:18281465; IMP PMID:18281465; IDA PMID:23827681; IDA PMID:25752573; 4 more
- ZUP1 (zinc finger containing ubiquitin peptidase 1): enables, EXP PMID:29476094; EXP PMID:29576528; IEA

Genes annotated directly: enables, IEA; IBA (18):
USP17L21, USP17L5, USP17L15, USP17L3, USP17L7, USP17L11, USP17L12, USP17L18, USP17L20, USP17L17, USP43, USP17L22, USP17L8, USP17L19, USP17L1, USP17L13, USP17L10, USP17L4

Genes annotated directly: enables, IEA (5):
- BRCC3 (BRCA1/BRCA2-containing complex subunit 3)
- EIF3F (eukaryotic translation initiation factor 3 subunit F)
- MINDY4B (MINDY family member 4B)
- SENP3 (SUMO specific peptidase 3)
- USP17L23 (ubiquitin specific peptidase 17 like family member 23)

Shown not to apply (4):
- PAN2 (poly(A) specific ribonuclease subunit PAN2): enables, IKR PMID:14715245
- USP53 : enables, IDA PMID:14715245
- USP39 : enables, IDA PMID:18728397
- ALG13 (ALG13 UDP-N-acetylglucosaminyltransferase subunit): enables, IDA PMID:23827681

Complexes and other annotated entities (11):
- 26S proteasome complex: enables, NAS PMID:19489727
- USP1-UAF1 deubiquitinase complex: enables, IDA PMID:33795880
- BRISC complex: enables, NAS PMID:31253574
- TFTC histone acetylation complex: enables, IDA PMID:18206972
- PR-DUB complex: enables, IDA PMID:20436459
- USP12-DMWD deubiquitinase complex: enables, IDA PMID:20147737
- SAGA complex, KAT2A variant: enables, IDA PMID:18206972
- USP7-TRIM27 ubiquitinase/deubiquitinase complex: enables, IDA PMID:24144979
- USP46 deubiquitinase complex: enables, IDA PMID:31632687
- USP12-WDR20 deubiquitinase complex: enables, IDA PMID:20147737
- BRISC-SHMT2 complex: enables, NAS PMID:31253574
